Disease: placental insufficiency
Species: Rattus norvegicus
Database: Rat Genome Database disease ontology annotations
Description: A placenta disease that is characterized by insufficient blood flow to the placenta during pregnancy.
Identifier: DOID:3891
Synonyms: placental dysfunction; uteroplacental insufficiency; uteroplacental vascular insufficiency
Parent terms: is a placenta disease
Evidence codes: IEP expression pattern; ISO sequence orthology; ISS sequence or structural similarity

Genes annotated directly (12):
- Agtr1a (angiotensin II receptor, type 1a): IEP PMID:20621762
- Cyp19a1 (cytochrome P450, family 19, subfamily a, polypeptide 1): IEP PMID:20662593
- Emp2 (epithelial membrane protein 2): ISS from MouseDO
- Epo (erythropoietin): treatment, ISO PMID:20809703
- Gjb3 (gap junction protein, beta 3): ISO PMID:11237463
- Grin1 (glutamate ionotropic receptor NMDA type subunit 1): IEP PMID:19144756
- Grin2a (glutamate ionotropic receptor NMDA type subunit 2A): IEP PMID:19144756
- Grin2b (glutamate ionotropic receptor NMDA type subunit 2B): IEP PMID:19144756
- Itga2 (integrin subunit alpha 2): IEP PMID:20621762
- Pdx1 (pancreatic and duodenal homeobox 1): IEP PMID:17893880
- Ppargc1a (PPARG coactivator 1 alpha): IEP PMID:18319353
- Serpine1 (serpin family E member 1): ISO PMID:26903689
